# PMC8335898-12864 2021 7904 MOESM3 ESM.xlsx-up Fts2 Vs Fs2-Unnamed 7

Organism: Homo sapiens
Source: Enrichr library Rummagene signatures
Set type: gene sets mined from supplementary tables of open-access papers
Resource: https://rummagene.com/

Labelled up (1575):
AASDH, ABCC1, ABCE1, ABCG8, ABHD16B, ABL1, ABR, ACACA, ACBD3, ACBD6, ACIN1, ACRBP, ACSS1, ACTB, ACTG1, ACTL7A, ACTN4, ACTR1A, ACTR2, ACVR1B, ADAMTS6, ADAT1, ADCY2, ADD1, ADD3,
AFDN, AFF1, AFF2, AFF4, AFTPH, AGBL3, AGO3, AHCTF1, AHCYL1, AHNAK, AKAP12, AKAP4, AKR1B1, AKT3, ALK, ALMS1, ALPK2, AMBRA1, AMN1, AMOT, ANGPT1, ANKHD1, ANKHD1-EIF4EBP3, ANKRD11, ANKRD12,
ANKRD17, ANKRD28, ANKS1A, ANO1, AOX1, AP1G1, AP1G2, AP2A2, AP2M1, AP2S1, AP3D1, AP3M1, APBB2, APC, AQP11, AR, ARCN1, ARF4, ARF6, ARFGAP3, ARFGEF1, ARFGEF2, ARFGEF3, ARHGAP12, ARHGAP21,
ARHGAP24, ARHGAP29, ARHGAP32, ARHGAP35, ARHGAP5, ARHGDIA, ARHGEF10L, ARHGEF2, ARID1A, ARID1B, ARID2, ARID3B, ARID4B, ARID5B, ARIH2, ARL10, ARL13B, ARL16, ARL4A, ARL4C, ARMCX3, ARMH1, ARPC4, ASB14, ASB5,
ASB8, ASH1L, ATE1, ATF7IP, ATG16L2, ATOSA, ATP23, ATP5F1A, ATP6V1C1, ATP6V1E1, ATP6V1G1, ATRX, ATXN1, AUH, AUTS2, AVIL, AVL9, B4GAT1, BAG4, BAG5, BANF1, BARX2, BAZ1A, BAZ1B, BAZ2A,
BAZ2B, BBX, BCAR1, BCCIP, BCL9, BCL9L, BCLAF1, BCORL1, BCR, BCS1L, BHLHA15, BHLHE40, BICD1, BICD2, BICRA, BICRAL, BID, BLTP1, BLTP3A, BLTP3B, BMPR2, BMS1, BNIP3L, BORA, BPTF,
BRD1, BRD2, BRD3, BRD4, BRD7, BRD9, BRINP3, BRWD1, BSDC1, BSN, BTAF1, BTBD9, BTF3, BTG1, BUB1B, BZW1, CA6, CAB39, CABIN1, CABLES2, CABS1, CACFD1, CALCOCO1, CALM1, CALM3,
CALR, CAMK2N1, CAND1, CAPRIN1, CARF, CARNMT1, CASC3, CASZ1, CATSPERB, CBFA2T2, CBL, CBX4, CCAR1, CCAR2, CCDC136, CCDC149, CCDC150, CCDC18, CCDC182, CCDC186, CCDC191, CCDC28A, CCDC40, CCDC42, CCDC54,
CCDC70, CCDC82, CCDC85C, CCDC93, CCND1, CCND3, CCNE2, CCNG1, CCPG1, CCSER2, CCT8L1P, CCT8L2, CD151, CD47, CD52, CDC37, CDC42EP4, CDK12, CDK13, CDK18, CDK2AP2, CDKN1B, CDO1, CDPF1, CDV3,
CDYL, CEBPG, CEBPZOS, CEMIP2, CENPF, CEP126, CEP128, CEP162, CEP164, CEP170B, CEP295, CEP350, CES3, CETN1, CFAP97, CFDP1, CFL1, CHCHD6, CHD1, CHD3, CHD6, CHD8, CHD9, CHMP4B, CHMP4BP1,
CHMP5, CHP1, CHRNA3, CILP2, CIPC, CIRBP, CIZ1, CLASP1, CLCN3, CLDN20, CLEC16A, CLIC3, CLIC6, CLINT1, CLIP1, CLMN, CLPX, CLTC, CMTM2, CNOT1, COBLL1, COIL, COL14A1, COX11, COX17,
COX6A1, CPEB4, CRACD, CREB3L1, CREBBP, CREBRF, CREG1, CREM, CRISP2, CRK, CRY2, CRYM, CSDE1, CSE1L, CSMD3, CSNK1G3, CSPP1, CST11, CSTB, CSTF2T, CTBP1, CTBP2, CTNNA1, CTNNB1, CTNND1,
CTR9, CTSC, CTSL, CTSV, CTTN, CUL2, CUL3, CUX1, CWF19L2, CXCL1, CXCL2, CXCL3, CYB5A, CYP19A1, CYP7B1, DAAM1, DACT3, DAPK3, DBI, DCAF1, DCAF5, DCUN1D1, DDHD1, DDI2, DDO,
DDR2, DDT, DDTL, DDX17, DDX20, DDX24, DDX31, DDX3X, DDX5, DDX6, DENND2B, DENND2D, DESI1, DGKH, DHX15, DHX29, DHX32, DHX58, DHX9, DICER1, DIDO1, DIPK1A, DIPK1B, DIS3L2, DISC1,
DKKL1, DLG1, DLG5, DMRTA1, DMXL1, DNAAF2, DNAH9, DNAJA4, DNAJB1, DNAJB2, DNAL4, DNMBP, DNTTIP2, DPF1, DPP8, DSG2, DSP, DTWD2, DUSP1, DUSP16, DUT, DYNC1H1, DZIP1L, EAF1, EARS2,
EBF2, EDC3, EEF1B2, EEF1D, EEF2, EFCAB7, EFHD2, EFNB2, EGLN1, EHBP1, EHD1, EHF, EHMT1, EIF1AD, EIF3A, EIF4A1, EIF4A2, EIF4A3, EIF4E2, EIF4EBP2, EIF4G1, EIF4G3, EIF5A2, EIF5B, ELAVL2,
ELF2, ELF5, ELOA, ELOVL1, EMC7, EML6, EMX2, ENTPD5, ENTR1, EP300, EP400, EPB41, EPG5, EPHA5, EPHX1, EPHX3, EPS8, ERBIN, ERCC6, ERGIC2, ESCO1, ESR1, ETF1, EWSR1, EXD2,
EXO5, EXOG, EXPH5, EZH2, EZR, F11, F12, FAAP24, FABP3, FAM107A, FAM120A, FAM124A, FAM168A, FAM184A, FAM193A, FAM193B, FAM20B, FAM32A, FAM3C, FAM81B, FANCD2, FARP1, FASN, FAXDC2, FBRS,
FBXL18, FBXO21, FBXO24, FBXO25, FBXO38, FBXO39, FBXO5, FBXW11, FBXW7, FEM1B, FEM1C, FFAR2, FHAD1, FHIP1A, FITM1, FKBP5, FLII, FLVCR1, FLVCR2, FLYWCH1, FMN1, FMOD, FN1, FNBP4, FNDC11,
FNDC3A, FNDC3B, FOXA2, FOXM1, FOXN3, FOXO3, FRAT1, FRMD4B, FRS2, FRYL, FSIP2, FYCO1, GABARAP, GALK2, GALM, GALNT6, GAPDH, GARIN2, GARIN4, GATA2, GATA3, GATAD2A, GBF1, GDE1, GEMIN5,
GFRA2, GGN, GHRHR, GIGYF2, GINM1, GIPC2, GIT1, GLA, GLIS3, GLYR1, GNAI2, GNAS, GNE, GNG12, GNMT, GOLGA3, GOLGA4, GOLGA5, GOLGB1, GOLPH3L, GON7, GPANK1, GPATCH1, GPBP1, GPC3,
GPD2, GPRASP1, GPRIN3, GPT2, GPX5, GRHL2, GRIPAP1, GRK3, GRM3, GSDMD, GSG1, GSK3B, GSPT1, GSTA1, GSTA2, GSTA3, GSTA5, GTPBP1, GYS1, H1-0, H1-10, H1-4, H1-7, H2AC4, H2AC8,
H2AJ, H3-3A, H3-5, HACL2, HAO2, HAPLN1, HARS2, HCFC2, HDAC1, HDGF, HDGFL2, HDLBP, HEATR6, HECTD1, HECTD4, HELZ, HERPUD1, HIF1A, HIPK2, HIPK3, HIRA, HIVEP2, HMG20B, HMGB4, HMGCS1,
HMGN2, HMOX2, HNF1A, HNRNPA1, HNRNPA1L2, HNRNPA1L3, HNRNPA2B1, HNRNPD, HNRNPH2, HNRNPK, HNRNPM, HNRNPU, HOOK2, HORMAD2, HOXA5, HOXA7, HOXB6, HOXB7, HOXB8, HSF2, HSP90AA1, HSP90AA4P, HSPA1L, HSPA4L, HSPA5,
HSPA8, HSPD1, HTR4, HUWE1, HYAL2, HYPK, ICA1, ICE2, IDE, IER2, IFIT2, IFNLR1, IFT22, IFT46, IGF1R, IGFBP7, IGSF1, IK, IKZF2, IL16, ILRUN, INCENP, INO80D, INO80E, INPPL1,
INTS5, INTS6L, INTU, IP6K1, IPO5, IPO7, IQCE, IQCF1, IQCH, IQGAP1, IQGAP2, IREB2, IRF2BP2, IRGC, IRGQ, IRS2, ITGA2B, ITGA5, ITGB8, ITLN1, ITLN2, ITSN2, JAK1, JARID2, JCAD,
JHY, JMJD1C, JMJD8, JMY, JUP, KANK1, KANSL1L, KARS1, KAT6A, KAT6B, KBTBD7, KCMF1, KCNJ8, KDM2A, KDM4C, KDM6B, KIAA0319L, KIAA0513, KIAA0753, KIAA1217, KIAA1328, KIAA1614, KIDINS220, KIF17, KIF21A,
KIF21B, KIF27, KIF3B, KIF3C, KITLG, KLF10, KLF5, KLF7, KLHDC3, KLHL10, KLHL21, KLHL24, KLHL32, KMT2C, KMT2E, KMT5B, KPNB1, KRT74, KRT8, LAMTOR3, LARP1, LARP1B, LATS1, LCP1, LDOC1,
LEPROT, LGALS12, LIMA1, LIMCH1, LMTK2, LNX2, LONP1, LPCAT1, LPP, LRATD1, LRATD2, LRBA, LRRC71, LRRC8C, LRRIQ1, LTN1, LUZP1, LYAR, LYSMD3, LYST, LZTFL1, LZTS2, LZTS3, MACC1, MACF1,
MAGI1, MAGI3, MAIP1, MAML2, MAML3, MAP2K2, MAP3K1, MAP3K12, MAP3K4, MAP3K9, MAPK10, MAPK6, MAPK8IP3, MAPKAP1, MARCHF2, MARK2, MAST2, MAST4, MATCAP2, MBD1, MBD3, MBNL2, MBP, MCL1, MCM2,
MDC1, MDFIC, MED13, MED13L, MED19, MEIG1, METAP2, METTL25B, MFAP5, MFF, MGA, MGAT3, MIB2, MICAL3, MICU2, MIDN, MINK1, MIOS, MKRN2, MKRN3, MLEC, MLLT11, MLXIP, MNDA, MOB3C,
MORF4L2, MOSPD1, MPHOSPH8, MPHOSPH9, MPND, MPP7, MPRIP, MRPL17, MRPL41, MRPL49, MRPL57, MRPS2, MRPS34, MRPS6, MRS2, MRTFB, MSH6, MSL1, MSRA, MSRB1, MT-CO1, MT-CO2, MT-CO3, MT-CYB, MT-ND1,
MTA2, MTCL2, MTFR2, MTHFD2L, MTHFR, MTIF2, MTMR2, MTMR3, MTRES1, MTUS1, MUC15, MVP, MXD3, MYBBP1A, MYCBPAP, MYH14, MYH9, MYO10, MYO1B, MYO1D, MYRIP, N4BP2, NAB1, NABP2, NACC1,
NANS, NASP, NAT9, NBR1, NCOA1, NCOA2, NCOA3, NCOA4, NCOA5, NCOA6, NCOA7, NCOR1, NCOR2, NDRG2, NDUFB10, NDUFS1, NDUFS5, NEK1, NEK11, NEURL1, NF2, NFATC1, NFE2L2, NFIB, NFIX,
NFKBIA, NFKBIE, NGRN, NHERF1, NHLRC2, NHSL1, NIN, NKAIN2, NKTR, NME1-NME2, NME2, NME2P1, NOC3L, NOL10, NOL3, NOL8, NOLC1, NOTCH2, NPC2, NPEPPS, NR1D2, NR1H2, NR4A3, NRBF2, NRDC,
NRDE2, NRIP1, NSD1, NSD3, NTAN1, NTAQ1, NTNG1, NUCKS1, NUCLEOLIN, NUDCD3, NUDT12, NUDT3, NUDT9, NUFIP2, NUMA1, NUP210L, NUP50, NUP54, NUP62, NWD2, OAZ1, ODAD4, ODC1, OGA, OGFOD1,
OGFOD3, OGFR, OPA1, OPTN, OR12D3, OS9, OSBP, OSBPL8, OSR1, OTC, OTUD4, OTUD7A, OTUD7B, OXR1, P4HB, PABPC1, PABPC3, PABPN1, PACSIN2, PAF1, PAIP2, PAK1, PALM2AKAP2, PALM3, PAM,
PANK3, PARG, PATJ, PAXIP1, PBXIP1, PCBP1, PCCB, PCDH1, PCF11, PCM1, PCMTD1, PCNX1, PCOLCE, PDCD4, PDE4A, PDE4DIP, PDIK1L, PDS5A, PEG10, PEX14, PFN2, PGK2, PHACTR3, PHACTR4, PHC2,
PHF12, PHF21A, PHF3, PHF7, PHLDB2, PHLPP1, PHRF1, PHTF1, PIAS1, PICALM, PIERCE1, PIK3CB, PIK3R1, PIN4, PIP4K2B, PIPOX, PJA1, PJA2, PKD2, PKIB, PKM, PLCE1, PLCH1, PLCZ1, PLEC,
PLEKHA5, PLEKHA6, PLEKHF1, PLEKHG3, PLEKHM3, PLPPR3, PML, PNN, PNRC1, PNRC2, POFUT4, POLR2G, POLR3C, POU3F3, PPFIBP1, PPFIBP2, PPIB, PPM1D, PPM1G, PPP1CB, PPP1R11, PPP1R13B, PPP1R3B, PPP2CA, PPP2R5D,
PPP4R3A, PPP4R3B, PPP6R3, PPT1, PRDM4, PREPL, PRKAG2, PRKAR2A, PRKCQ, PRKD3, PRM2, PRM3, PRP4K, PRPF40A, PRPF6, PRPF8, PRPS2, PRR14L, PRR30, PRRC1, PRRC2A, PRRC2C, PSMA6, PSMA7, PSMC5,
PSMD2, PTBP3, PTK2, PTK6, PTMA, PTP4A1, PTP4A2, PTPN13, PTPRG, PYCR1, PYGL, PYHIN1, QSER1, RAB11FIP4, RAB1A, RAB27A, RAB2A, RAB2B, RAB3GAP1, RAB6A, RAB6C, RAB6D, RAB7A, RABEP1, RABEP2,
RABGAP1L, RAC1, RAI1, RALBP1, RALGAPA2, RANBP1, RANBP2, RASA3, RASAL2, RASGEF1C, RASSF8, RB1CC1, RBBP6, RBBP7, RBM12, RBM15B, RBM33, RBM47, RBM6, RBMX, RC3H1, RCOR3, RECQL, RELN, RERE,
RESF1, REST, RETREG2, REV3L, RGS12, RGS22, RGS4, RHOA, RIBC1, RILPL1, RLF, RLIM, RNASE12, RNF121, RNF141, RNF145, RNF146, RNF19A, RNF216, RNF6, RO60, RPAP2, RPGRIP1L, RPL10A, RPL13,
RPL18, RPL22, RPL24, RPL27, RPL32, RPL36A, RPL36AL, RPL5, RPL6, RPL7, RPL8, RPLP0, RPLP0P6, RPN1, RPRD1B, RPRD2, RPS11, RPS15, RPS17, RPS20, RPS26, RPS26P11, RPS3, RPS3A, RPS4X,
RPS5, RPS6KA3, RPS6KC1, RPSA, RPSA2, RRAGA, RRAGC, RRAS, RRBP1, RREB1, RRP1B, RSF1, RSPH3, RTL1, RYR3, S100A11, S100PBP, SACK1F, SACK1H, SAFB, SAMD4A, SAMD8, SAT1, SATB1, SAV1,
SBDS, SBNO1, SCAF4, SCIMP, SCMH1, SCML4, SCN1B, SCN5A, SDHAF1, SEC16A, SEC23IP, SEC24A, SEC24D, SEC31A, SEC61B, SECISBP2L, SENP7, SERBP1, SERP1, SERPINB12, SERPIND1, SETBP1, SETD1A, SETD1B, SETD2,
SETD3, SETD5, SETX, SF1, SF3A1, SF3B1, SF3B2, SFMBT1, SFPQ, SGO2, SH2B1, SH2D5, SH3BGRL, SH3BGRL2, SH3BGRL3, SH3BP4, SH3GLB2, SHANK2, SHCBP1L, SHISA2, SHISA3, SHOC2, SHROOM3, SIK2, SIK3,
SIKE1, SIL1, SIN3A, SIPA1L3, SKI, SLAIN2, SLBP, SLC15A4, SLC16A1, SLC16A14, SLC17A6, SLC25A28, SLC25A3, SLC25A5, SLC35B2, SLC38A11, SLC38A12, SLC39A11, SLC39A7, SLC41A1, SLC45A4, SLC4A1AP, SLC5A10, SLC7A6OS, SLF1,
SLF2, SLK, SLTM, SMAD4, SMAD5, SMARCA2, SMARCC1, SMARCC2, SMC1A, SMC3, SMC4, SMG1, SMG6, SMIM14, SMPD2, SMURF1, SNAPIN, SND1, SNRNP200, SNTB1, SNX12, SNX18, SNX21, SON, SORD,
SORL1, SOS2, SOX6, SOX9, SP1, SP3, SPAG9, SPATA17, SPATA45, SPECC1, SPEM3, SPEN, SPG11, SPOCK1, SPPL2B, SPTBN1, SPTY2D1, SPZ1, SREK1, SRPK2, SRRM1, SRRM2, SRSF4, SRSF6, SSR2,
SSRP1, SSX2IP, ST18, ST6GALNAC2, ST7L, STAM2, STARD7, STAT5B, STK11, STK24, STK40, STOX2, STRBP, STX17, STXBP5L, SUCO, SUDS3, SUGP1, SUGP2, SUMO1, SUMO2, SUPT7L, SVIP, SYNRG, SYT16,
TAB2, TAB3, TACC2, TADA2B, TAF3, TAF7, TAFA4, TAOK1, TARS1, TASOR2, TATDN1, TAX1BP1, TBATA, TBC1D10B, TBC1D14, TBC1D2, TBC1D8, TBR1, TBX2, TBX3, TBXAS1, TCERG1, TCF7L2, TCTN3, TDRD7,
TDRD9, TENM2, TENM4, TENT4B, TENT5A, TENT5C, TERF2, TESK2, TEX15, TEX2, TEX50, TFPT, THNSL1, THOC2, THRAP3, THRB, THUMPD2, TIAM2, TIMM29, TJP1, TLCD1, TLCD3A, TLE1, TLE4, TLE5,
TMEM175, TMEM184C, TMEM185B, TMEM260, TMEM39A, TMF1, TMSB10, TMSB4X, TMX4, TNK2, TNP2, TNRC18, TNRC6A, TNRC6B, TOB1, TOB2, TOMM70, TOPBP1, TOR1AIP2, TOX4, TP53BP2, TPM1, TPM3, TPT1, TPT1P8,
TRAFD1, TRAM1, TRANK1, TRAPPC12, TRIM10, TRIM17, TRIM23, TRIM24, TRIM28, TRIM36, TRIM37, TRIM56, TRIM69, TRIM8, TRIP11, TRIP12, TRIR, TRPC3, TRPM7, TRPS1, TSKS, TSLIG1, TSPAN6, TSPYL1, TSPYL2,
TSPYL6, TSSK2, TSSK4, TTC17, TTC28, TTC3, TTC33, TTI2, TTLL5, TUBA1B, TUBB4B, TUBB6, TUBGCP3, TUT4, TUT7, TXNIP, UBALD2, UBAP1, UBAP2L, UBB, UBC, UBE2D3, UBE2G2, UBE2H, UBE2L3,
UBE2L5, UBE2O, UBE2R2, UBFD1, UBL3, UBN1, UBQLN1, UBQLN2, UBR5, UBTD2, UBXN1, UBXN2A, UCHL3, UFM1, UHMK1, UHRF1, UNC13B, UPRT, UQCRC2, USF3, USH2A, USHBP1, USP1, USP10, USP2,
USP25, USP34, USP36, USP37, USP4, USP40, USP43, USP44, USP47, USP53, USP6NL, USP7, USP9X, UTP6, VAPB, VASH2, VAT1, VCF1, VCP, VEZT, VIRMA, VLDLR, VPS13B, VPS13D, VPS18,
VPS52, VTA1, VTI1B, WAC, WAPL, WASHC3, WASL, WBP2, WDR35, WDR37, WDR44, WDR49, WDR6, WIPF2, WNK1, WNK3, WSB2, WTAP, WWC2, XBP1, XPO6, XYLT1, YAP1, YARS1, YBEY,
YBX2, YBX3, YEATS2, YLPM1, YME1L1, YPEL5, YTHDC1, YTHDF2, YTHDF3, YWHAB, YY1, ZBTB16, ZBTB18, ZBTB20, ZBTB38, ZBTB4, ZBTB40, ZBTB43, ZBTB48, ZBTB7A, ZC2HC1C, ZC3H11A, ZC3H11B, ZC3H12C, ZC3H13,
ZC3H18, ZC3H7A, ZCCHC17, ZCCHC2, ZCWPW1, ZDHHC8, ZFHX3, ZFHX4, ZFP36L1, ZFR, ZFYVE1, ZFYVE16, ZHX1, ZHX3, ZKSCAN1, ZMYM2, ZMYND11, ZNF106, ZNF146, ZNF148, ZNF217, ZNF24, ZNF276, ZNF316, ZNF362,
ZNF407, ZNF503, ZNF512B, ZNF513, ZNF516, ZNF518A, ZNF609, ZNF629, ZNF641, ZNF644, ZNF652, ZNF664, ZNF7, ZNF704, ZNF740, ZNF777, ZNF800, ZNF853, ZNFX1, ZNHIT2, ZRANB1, ZSCAN12, ZSWIM6, ZXDC, ZYG11B

Study: PMC8335898
